# postsynaptic density (GO:0014069)

Organism: Rattus norvegicus
Source: miEAA, GO Annotations indirect mature

microRNAs (28):
- rno-miR-1-3p
- rno-miR-124-3p
- rno-miR-132-3p
- rno-miR-139-5p
- rno-miR-145-5p
- rno-miR-150-5p
- rno-miR-17-5p
- rno-miR-181a-5p
- rno-miR-181d-3p
- rno-miR-200a-3p
- rno-miR-21-3p
- rno-miR-21-5p
- rno-miR-223-3p
- rno-miR-24-3p
- rno-miR-26a-5p
- rno-miR-290
- rno-miR-298-5p
- rno-miR-29a-3p
- rno-miR-29b-3p
- rno-miR-29c-3p
- rno-miR-342-3p
- rno-miR-34a-5p
- rno-miR-450a-5p
- rno-miR-494-3p
- rno-miR-497-5p
- rno-miR-93-5p
- rno-miR-98-5p
- rno-miR-99a-5p
